Transcription factor: GTF2IRD1 (GTF2I repeat domain containing 1)
Species: Homo sapiens
Database: ChEA3 tissue library, lung
Content: genes co-expressed with the factor in samples of this tissue

Co-expressed genes (300):
ZFHX4, CTD-2290C23.2, ZNF497, RALBP1, RP11-465N4.2, RPL21P112, DAZAP1, TMEM14DP, GSTT4, HMGB1P45, RP11-771F20.1, LENG9, RCVRN, AOC4P, KBTBD12, BCL2L13, CFL1, EIF5P1, RP11-305B6.1, SMARCE1P1, E2F6, RP11-434D12.1, RP11-151F5.2, HSPA8P18, NCBP3,
SLC7A9, COL27A1, RPS6P20, TKFC, SPRYD3, DNAAF8, ZNF446, FUT8, ST13P5, RP11-3D23.1, FGF9, MTND1P15, PHKG1, CEACAM19, CTC-329H14.1, RP11-701I24.1, PTGR1, LRRC58, CTRL, NPM1P33, SNAPC1, NPM1P39, POLR3A, RP11-546B8.5, PTK2,
RP11-347C12.3, EIF5AP2, TIMM8B, RNF214, MAP1S, PLPP2, POMT2, NAA40, MTCO1P25, RP11-529H20.3, MRE11, CENPH, ARHGEF18, GNB1L, AGPAT3, SF3B2, USP22, DGCR5, SRP68, ZNF490, CYP2B6, TMEM14B, AC006335.11, RP11-475C16.1, ANKRD13B,
FOXK2, ZACN, PHLPP1, GSTM4, PLEKHG3, RABGGTA, CCDC136, AC012454.4, C3orf62, RP11-464D20.2, PDAP1, DLG5, MTA1, SPDYE21, MRO, LRRC3, KIAA0930, MTA3, ACTG1P17, RP5-994D16.12, KCNA4, HSPA8P7, NSD2, HOXB5, MRRF,
TUSC3, SRP72P2, NEK2, SCRIB, RABL6, MYO19, CIB2, ZNF783, METTL15, FUT1, AS3MT, SMARCA4, RAI1, SPTBN2, PTPN23, RBM41, PYCR1, AC110926.4, KIAA1549, RP11-162A23.5, MIXL1, SLC8B1, MAPKAPK5, FAM3A, RAC3,
EPN1, NPLOC4, C11orf68, CLTCL1, ANP32B, ATG10, EEF1AKMT3, RP3-342P20.2, ANKS6, ZIK1, FBXL19, CBX2, HDDC2, STAP2, AGAP1, PAWR, SMARCD1, ENTREP3, TCF3, DHTKD1, ZBTB12, MOCOS, GNB2, ACP6, ZFP30,
ZNF774, SOX12, PHRF1, ZNF768, SPINDOC, MAPK8IP2, ARMC10, TMEM184A, MEGF8, FSCN2, KLHL42, NLGN2, BCAN, MRPS5, FBXO41, EHMT1, B3GALNT2, CELSR3, ACACA, ENDOV, CINP, ZNF530, ZNF512B, ULK1, ANKS3,
ADGRA3, MLIP, RPL36A-HNRNPH2, SLITRK5, AVL9, GGACT, FOXRED2, ZNF675, SPECC1, MIEF1, LRRC20, CEP170B, EEF1A1P4, ZNF213, RP11-401E5.2, KIF18B, PPP2R3B, YBX1P10, NOP9, OLA1P2, CDH24, TMEM132A, DDX50, PFKM, SCAMP4,
MLXIPL, P3H4, PCNX3, TMEM266, LLGL1, BAIAP2L1, ERVMER34-1, EIF2D, PIWIL2, AC008132.13, C2orf92, LSM14B, LAMA5, NR2F6, TRAF4, ANKRD23, RPL7AP10, TRAF7, SLC39A7, NLN, ESPL1, B4GALNT4, TBC1D16, RCC2, PCDHB2,
MAPT, PLCB3, BNIP3P1, ADAMTS13, ZNF618, COMMD10, TBC1D2, INTS1, GTF2I, NME2, EIF2AK4, ZNF623, ZNF84, ASPNAT, REPIN1, CTB-50L17.10, NDST4, HMBS, CNP, SAPCD2, ZNF598, FGFRL1, MEX3A, FAM186B, AMH,
AGRN, TRRAP, NUCLEOLINP1, SLC34A3, UBE2O, MED18, RIMS1, RP11-33O4.2, HNF1A, RP13-130D24.1, HOXA5, RHBDL1, HSPE1P27, CDIN1, SHMT2, FER1L4, SLC4A1APP1, VPS37D, RUNDC1, CELSR2, RTF1, SS18L1, PLA2G2C, WNK2, GGT8P,
CBS, TSGA13, LARP1, SPATS2L, ST8SIA3, MAGEB3, PAQR7, EID2, SOCS7, SLC7A1, LMTK3, GLIS2, SLC9A7, ZFP41, YLPM1, ZNF580, BRCC3, ARHGAP39, CTD-2014N11.1, ZNF283, IPO9, RP11-617J18.1, EEF1A1P7, KIFC2, POP1
